microRNA: hsa-miR-1226-3p
Species: Homo sapiens
Database: DIANA-TarBase v9

Targets supported by CLASH (9):
- LTAP1 (lipid transport auxiliary protein 1)
- RPA2 (replication protein A2)
- EEF1A1 (eukaryotic translation elongation factor 1 alpha 1)
- PRPF6 (pre-mRNA processing factor 6)
- TM9SF4 (transmembrane 9 superfamily member 4)
- JUNB (JunB proto-oncogene, AP-1 transcription factor subunit)
- ABHD14B (abhydrolase domain containing 14B)
- SACS (sacsin molecular chaperone)
- NOP2 (NOP2 nucleolar protein)

Targets supported by Chimeric fragments (1):
SMAD5

Targets supported by HITS-CLIP (145):
ENSG00000268614, SLC6A11, NAXD, MRPS31, CCT8, EIF1AD, SNX13, PRKCE, SLC39A9, MATR3, TBC1D23, RPL5, CELSR2, ENSG00000290318, DNAJB14, ASNS, UBP1, ENSG00000260342, BOLA2, RAMP1, FBXO11, PRKDC, MPP3, MDN1, ARL6IP1,
ELAPOR1, IFT172, NPEPPS, GALNT17, COASY, FBXW7, C19orf12, GLUD1, STMN4, MAF, RHOA, ATP5F1A, RLIM, MAP3K4, PTPRZ1, UHRF2, RAB6B, GSK3A, PPP1R12A, STK10, PLAT, FGD4, SEC11C, TMOD1, MED23,
FOXJ3, TRPC4AP, ENSG00000288520, PCNX1, ARHGEF7, CAPN2, MAMLD1, CAVIN2, GPR137, HELLS, MCOLN1, SLC22A15, MAP1B, CRCP, MATK, TANC2, MDFIC, PIN1, EPHB1, EPHA4, AFDN, CPT2, ENSG00000289720, ANXA7, SLC8A2,
STRN, ZDHHC12, NOVA2, BLTP3A, ACAD8, RBBP5, ATP1A2, RAN, SNCB, DNTTIP1, HSD17B11, TAGLN3, GYPC, CLGN, SEC24B, TBC1D4, TMED9, NAP1L1, FKBP8, SRRM2, CASTOR1, STRN4, GLS, SMARCAD1, GLG1,
ITCH, ARHGEF3, MTR, ELAVL3, UGGT1, SARS1, SLC12A5, ENSG00000249319, TMEM9, ENSG00000268643, CMIP, OAT, PDIK1L, STX5, SECISBP2L, FGFR2, PSMD4, IPO7, SEPTIN3, BAG6, TK1, PIAS4, PRKCG, TOP2B, MCM6,
MLLT10, CRTC1, CLSTN2, PTPN9, CORO2B, KCNK2, KALRN, CACTIN, BRAP, RYR2, CIB1, NXN, TNRC6B, PSMB1, SLC25A36, SYNJ1, ENSG00000248751, CNKSR3, CHD7, DOK6

Targets supported by HITS-CLIP, PAR-CLIP (8):
- ADAM9 (ADAM metallopeptidase domain 9)
- QKI (QKI, KH domain containing RNA binding)
- NRP1 (neuropilin 1)
- PSAP (prosaposin)
- SYMPK (symplekin scaffold protein)
- AKAP12 (A-kinase anchoring protein 12)
- THBS1 (thrombospondin 1)
- PRPF19 (pre-mRNA processing factor 19)

Targets supported by PAR-CLIP (155):
TUBA1B ZFYVE26 DNAJB2 LIMK1 FN1 HM13 SUGP1 FAM168B SBF2 PITPNM1 TUBGCP2 ATG9A PRPSAP1 PRPF8 ST14 PIGW GSTP1 RAD54L2 KLC2 PKP1 FKBP9 RPL11 AP1M2 ELK4 SMU1
RTN4 SETD7 PRRC2A RPS29 ANXA2 VCL E2F1 YWHAZ HNRNPH1 KHSRP SUPT20H MYL6 ATF4 HSPBP1 ABCD1 ELAVL1 NNT NHSL3 APP ASF1B POMGNT1 TFRC SSU72 ZBTB4 SEMA7A
HIPK1 SLC7A1 ADAR TPRA1 HMGCS1 MPHOSPH8 FLNB EXOSC10 EHF SETD2 SLC25A24 SZRD1 CLCN2 CCDC9B GTF2H4 HSPA8 SETD5 DDX24 JAG1 FLII OGA TRAM2 CLPTM1 SLC7A5 SELENON
CHERP LAMP2 QARS1 ENSA ATP5F1B TMEM41A CFL1 ID1 DIP2B ALOX5 SIK2 TRRAP PPIF ATP1A1 ATG16L1 ARID2 NET1 DSP KMT2D SSR2 ITGA3 SRM POLG SACK1D CLDND1
SLC35H1 ALDH1A3 LDHA EYA2 PSMD6 HSP90AB1 SIN3B ITGB4 MED13L CRTAP RPS8 RPL15 ENSG00000285827 ACTG1 SP1 SCAF11 MCM5 CDC25A WDR26 MYH9 PPP2R1A SLC35F2 CD2AP PLEC USP34
AZIN1 SPR FOXP4 CCT4 SLC25A39 NRDC SCD S100A16 ARID1A DNAJC9 KIF3B RPF1 EIF4B GALNT2 CCN1 SMG1 CTSA ZDHHC5 STX3 UBE2K FAM3A HACD2 HNRNPR MAL2 SEC61G
SEC24C TMEM63B MACF1 FURIN HNRNPU

Targets supported by qCLASH (2):
TIMP2, NOB1
